abnormal atrioventricular valve morphology
Mus musculus, Mouse Genome Informatics, Mammalian Phenotype annotations of single-gene genotypes

any structural anomaly of the valves that gate the flow of blood from the atria into the ventricles

Identifier: MP:0002745
Synonyms: abnormal atrioventricular valves morphology; abnormal AV valve morphology
Parent terms: is a abnormal heart valve morphology; is a abnormal heart atrium and ventricle connection
Child terms with annotated genes: abnormal mitral valve morphology (47); abnormal tricuspid valve morphology (31); common atrioventricular valve (15); abnormal atrioventricular valve development (5); enlarged atrioventricular valve (5); small atrioventricular valve (8); thick atrioventricular valve (18); atrioventricular valve stenosis (7)

Genes whose perturbation gives this phenotype (17):
- Hbegf (heparin-binding EGF-like growth factor): Hbegf<tm1.1Mek>/Hbegf<tm1.1Mek> PMID:12621152; Hbegf<tm4Mek>/Hbegf<tm4Mek> PMID:20530548; Hbegf<tm1.1Mek>/Hbegf<tm1.1Mek> PMID:20530548; 1 more
- Chtop (chromatin target of PRMT1): Chtop<tm1a(EUCOMM)Wtsi>/Chtop<tm1a(EUCOMM)Wtsi>
- Pitx2 (paired-like homeodomain transcription factor 2): Pitx2<tm2Sac>/Pitx2<tm2Sac> PMID:10498698
- Rxra (retinoid X receptor alpha): Rxra<tm1Rev>/Rxra<+> PMID:8823298
- Hey2 (hairy/enhancer-of-split related with YRPW motif 2): Hey2<tm1Kkb>/Hey2<tm1Kkb> PMID:15297376; Hey2<tm1Mtc>/Hey2<tm1Mtc> PMID:16242143
- Daw1 (dynein assembly factor with WDR repeat domains 1): Daw1<b2b1584Clo>/Daw1<b2b1584Clo>
- Arid2 (AT-rich interaction domain 2): Arid2<tm1a(EUCOMM)Wtsi>/Arid2<tm1a(EUCOMM)Wtsi> PMID:25299188
- Adam17 (a disintegrin and metallopeptidase domain 17): Adam17<tm1.2Rain>/Adam17<tm1.2Rain> PMID:23354118
- Cybb (cytochrome b-245, beta polypeptide): Cybb<tm1Din>/? PMID:32655758
- Tgfb2 (transforming growth factor, beta 2): Tgfb2<tm1Doe>/Tgfb2<tm1Doe> PMID:11390347
- Pdlim7 (PDZ and LIM domain 7): Pdlim7<Gt(OST445990)Lex>/Pdlim7<Gt(OST445990)Lex> PMID:24278323
- Ptcra (pre T cell antigen receptor alpha): pta/pta PMID:15548583
- Hhex (hematopoietically expressed homeobox): Hhex<tm1Cwb>/Hhex<tm1Cwb> PMID:15459110
- Sirt1 (sirtuin 1): Sirt1<tm1Fwa>/Sirt1<tm1Fwa> PMID:12960381
- Ntf3 (neurotrophin 3): Ntf3<tm1Par>/Ntf3<tm1Par> PMID:8841198
- Megf8 (multiple EGF-like-domains 8): Megf8<Gt(G037A09)Wrst>/Megf8<Gt(G037A09)Wrst> PMID:24052814
- Ift140 (intraflagellar transport 140): Ift140<cauli>/Ift140<cauli> PMID:24009529

Further genes annotated to more specific terms (65):
- Adam19 (ADAM metallopeptidase domain 19)
- Anks6 (ankyrin repeat and sterile alpha motif domain containing 6)
- Arsb (arylsulfatase B)
- b2b1432Clo
- b2b1519Clo
- b2b1639Clo
- b2b1709Clo
- b2b246Clo
- b2b3077.2Clo
- b2b3077Clo
- b2b3183Clo
- b2b464Clo
- b2b520Clo
- b2b635Clo
- b2b913Clo
- b2b999Clo
- B9d2 (B9 protein domain 2)
- Cc2d2a (coiled-coil and C2 domain containing 2A)
- Ccn1 (cellular communication network factor 1)
- Cited2 (Cbp/p300-interacting transactivator, with Glu/Asp-rich carboxy-terminal domain, 2)
- Cntrl (centriolin)
- Col18a1 (collagen, type XVIII, alpha 1)
- Cxcr4 (C-X-C motif chemokine receptor 4)
- Dchs1 (dachsous cadherin related 1)
- Dnah11 (dynein, axonemal, heavy chain 11)
- Dnah5 (dynein, axonemal, heavy chain 5)
- Dock1 (dedicator of cytokinesis 1)
- Dzip1 (DAZ interacting protein 1)
- Efna1 (ephrin A1)
- Efnb2 (ephrin B2)
- Erbb3 (erb-b2 receptor tyrosine kinase 3)
- Fbn1 (fibrillin 1)
- Fgfrl1 (fibroblast growth factor receptor-like 1)
- Flna (filamin, alpha)
- Foxm1 (forkhead box M1)
- Galnt1 (polypeptide N-acetylgalactosaminyltransferase 1)
- Gata4 (GATA binding protein 4)
- Gja5 (gap junction protein, alpha 5)
- Gpc3 (glypican 3)
- Idua (iduronidase, alpha-L)
- Igf2r (insulin-like growth factor 2 receptor)
- Kdm1a (lysine (K)-specific demethylase 1A)
- Kl (klotho)
- Lefty1 (left right determination factor 1)
- Lefty2 (left-right determination factor 2)
- Mmp21 (matrix metallopeptidase 21)
- Mrgprd (MAS-related GPR, member D)
- Myh10 (myosin, heavy polypeptide 10, non-muscle)
- Nf1 (neurofibromin 1)
- Nfatc1 (nuclear factor of activated T cells, cytoplasmic, calcineurin dependent 1)
- Nkx2-5 (NK2 homeobox 5)
- Nr1d2 (nuclear receptor subfamily 1, group D, member 2)
- Ntrk3 (neurotrophic tyrosine kinase, receptor, type 3)
- Pax3 (paired box 3)
- Pierce1 (piercer of microtubule wall 1)
- Pkd1 (polycystin 1, transient receptor potential channel interacting)
- Psme4 (proteasome (prosome, macropain) activator subunit 4)
- Ptpn11 (protein tyrosine phosphatase, non-receptor type 11)
- Sh3pxd2b (SH3 and PX domains 2B)
- Smad6 (SMAD family member 6)
- Tll1 (tolloid-like)
- Tnf (tumor necrosis factor)
- Tns1 (tensin 1)
- Xpnpep1 (X-prolyl aminopeptidase (aminopeptidase P) 1, soluble)
- Zfpm2 (zinc finger protein, multitype 2)
